Organism: Homo sapiens
Source: KEA3, NetworKIN library
Content: substrates predicted by NetworKIN

Predicted substrates (1720):
CACNB2, EPB41L3, AEBP2, FCHSD1, TP53I3, NBN, ADCY9, IARS2, BTG2, PPP1R14C, PURB, PARP4, RPS6KC1, ARHGAP5, CLGN, KCNJ3, NOL12, AKAP12, IRAK1, LIMCH1, SEPTIN9, PLEKHA6, CRLF1, KIR3DL1, UBXN8,
TXLNA, MFAP1, STK11, PACSIN2, PPP1R9A, ECE2, SCML2, GLRB, MIR1236, TPX2, MID1, PUS3, SASH3, SEC16A, GABRB1, IL2RA, IFIT3, TUBA3C, FGA, ZNF267, BANF1, RPS6KB1, PHF3, SLC6A2, NPHS1,
CD2AP, ARVCF, GRM7, SASH1, USP39, CDC42EP1, TECR, MAD1L1, TUBB2B, SPEN, MED1, FBXO28, HDAC1, DUSP14, TPH2, FNBP4, PDIA3, CNOT12, TNNI3, DYRK2, AKNA, ITGB4, GMFB, LRP6, MAP2K1,
E2F1, SIPA1L2, MKLN1, MAP9, PRKD3, KIAA1217, C10orf62, NOS1AP, SETD2, UGT1A10, DDX56, CD226, SOS1, DPM1, YBX3, H3-3A, DEK, TGM1, OSTM1, ZBTB21, CYTH1, ARHGDIA, RPL29, NOTCH2, DNAJC1,
DKC1, PLG, ADGRG1, RAB5C, TNRC6A, SNW1, PHLDB2, SMC1A, IL2RG, BLNK, ACO1, ZNF362, DUSP16, SHCBP1, GPRIN1, CCNC, ZCCHC7, KCNA5, KAT7, SYNCRIP, ASCC2, RACGAP1, CLINT1, RTCB, ZNF169,
ROCK2, RASSF1, TYK2, JUN, SEC16B, SIT1, CWC27, EEF2K, PCNT, CNN2, HHEX, KCNH2, ADRA1B, FUS, NEK1, COL3A1, SMARCA1, PARP8, ADGRB1, RPS6KA6, SUCLA2, ZNF622, PARD3, KCNJ8, SLC3A2,
AGTR1, YEATS2, CABYR, ATG16L1, RBM39, KDM5A, NSFL1C, RIPK2, U2SURP, IGF1R, RB1, XRCC1, MYLK, TSC22D4, VPS26B, CALD1, ENAH, PIK3CD, KCNJ4, IKBKB, KCNAB2, PVALB, PCNP, ITSN1, MARCKS,
SLC30A1, KIRREL1, NOP16, TSSC4, MYOG, F3, SBF1, RPTN, ENSP00000400259, GRIA4, TUBA1A, UBAP2L, PARD6A, BATF, CRYAA, MYF6, ADGRA2, SORCS3, NUP88, MYO18A, GEM, BRCA2, SUFU, TXLNB, H1-3,
PRKCZ, BCAR3, LPAR1, STK10, GUCY1A1, DYNC1LI1, KIF9, GRIA1, SIRT1, TAF12, AGFG2, ZFYVE16, PCM1, FRMD5, GRB14, ATP8B1, CDK6, CUEDC1, GPRC6A, PPHLN1, PIK3R4, ALG10, SNRPC, SRSF6, CHD1,
BUD13, EPS8, LBR, MORC1, KDM2B, MYO1E, CASC3, GRB2, RCOR1, EDAR, SLC6A3, TRAF7, RICTOR, IL1R2, TRAF2, HNRNPA1, TPRKB, TRAF1, SSH1, CTCF, C1orf35, LPP, AGTR2, H2AC6, CWC15,
LMNA, HAL, TUBA3E, SH3KBP1, CIT, FARP2, ECT2, STARD3NL, NKAP, RPP38, BDKRB2, UTRN, RASGRP1, PKN3, EFHD2, MKI67, CA2, HTT, IRF3, RBBP8, RAD51AP1, ASMTL, DPF2, SNRNP27, IRAK3,
KRT7, WWC1, ART4, CASP9, RUVBL2, CDH5, SUPT16H, FOXO1, RPS9, VAMP2, FYN, TACSTD2, BMPR2, SPP1, INSR, GNAI2, ETFA, MAPK8, SRRM2, JAK3, DCTPP1, DCLRE1B, AKT1, ABCB11, WDR88,
CPT1A, PTK2B, DHX57, F2R, RBL1, RBM28, MAPKAPK2, RELA, RPL19, SP1, SDE2, LYN, TUBA1B, CAPN1, FOXP1, DLGAP5, C5AR1, GLRA3, PEBP1, PFKP, PHB1, LRCH1, IGDCC4, STAT6, INA,
ARID4B, SEC63, PRKCG, DAPK3, NPR1, PPIG, ING1, SIRPA, GATA1, THRAP3, OPRL1, ERC1, ARHGAP12, IL1A, DDX3X, NAT10, CARHSP1, SMARCC1, DOCK11, COL14A1, CAVIN1, DIRAS2, PTGER4, MTSS2, CSNK2A2,
RBM12, KCNA2, ARHGEF6, MAP7, INCENP, DR1, MAP7D3, PLCB2, PRL, PIK3R5, TP53BP1, ADD2, NKX2-1, NFATC2IP, TGM6, COX4I1, CASP8, CTR9, DLG3, RPS6KB2, IQGAP1, PRP4K, MSH6, CABLES1, FCHO1,
VIPR1, TRIOBP, TAB1, C1QBP, GDI1, WWC3, UGGT1, CDK7, MPHOSPH10, POU2F3, GTF3C1, CCNT1, TUBB4A, DYNC1I2, SEPTIN6, BAZ1A, CDK16, GCN1, PIP4K2B, NGEF, RNPS1, RHOD, EPS8L2, FXYD1, FOXG1,
CDC20, EAPP, FNIP1, CLIC1, ESF1, NGFR, VRK1, NXPH2, KIAA1671, SGIP1, NEK7, PIP4K2C, SFPQ, AKAP17A, NCOA6, PACSIN3, XPR1, PSMB6, SIAH1, EVA1A, NUP188, SH3RF3, BLM, BNC1, MTAP,
ARAF, CLDN1, SPNS1, PELI1, KLHL12, CTNNA1, ACLY, H1-4, SFRP2, EIF2S2, JAK1, SMAD6, PTPRU, RPS14, KRT15, IMPA1, SLC9A3, PLEC, DOCK10, CLIP1, H1-5, CCKBR, MROH7, IFT81, EIF6,
SRGAP2, MAP3K7, CYP3A4, CASP3, TRPV5, FEZ1, AICDA, RPS6KA3, MEPCE, HELLS, NECTIN4, DNAJA3, HNMT, RFC3, TAOK1, BRPF3, EZR, WT1, SETDB1, MYOT, KLHL17, BSN, KAT14, PFN1, AHNAK2,
NUP107, NCOA5, AKR1C2, ERV3-1, U2AF1, PTDSS1, ABCC4, RRP1B, KRT19, KIF23, TJP1, SYT1, STAT3, CKAP4, LCOR, KCNQ2, ZNF689, NFIB, GSK3A, MRE11, TUBB2A, ARHGEF18, PDHA2, RAI14, RANBP9,
PPARGC1A, CCNL2, SLC12A5, PALM2AKAP2, HSPB8, WIPF1, ADORA2A, DNM1, PAG1, TBL1X, PLEKHG1, CAMK1D, TIAM1, RTN4, RBMX2, THRB, MAPK7, VTN, KIF4A, MAP2, EMD, NPR2, SEMA5A, CD4, EIF5B,
GDF10, PTGES2, EIF4B, WDR3, KCNK2, NFKBIA, KRT9, OSBPL3, PHKA1, UIMC1, TSGA10, MEF2C, ZC3H18, CLK4, ANXA6, MYO3A, JUP, SUPT6H, PSMD4, LEMD3, ZNF106, PHIP, PPP2R5A, ZHX2, KIFC1,
NUP42, LUZP1, MERTK, LAMC2, COL5A3, CKM, COP1, SCAF4, RBM15B, RAPGEF6, RALBP1, BRD3, BCLAF1, ATXN2, EXOC2, ARHGEF17, VDAC1, HNRNPD, FLNB, PITPNM1, REEP3, CUX1, EPHA5, PDXK, OR2T2,
LRP2, MAPRE2, GNAZ, KCTD3, SOX5, VHL, NPY1R, CASP6, TRIM37, DTX4, CC2D1A, POU5F1, SAMD9L, PLXNA2, CBX3, ZC3H7A, PDXDC1, TAOK3, PHACTR1, KRT2, PITPNA, FARP1, RGS19, ERBB2, LCK,
MATR3, ARFGEF1, HERC2, MAP2K5, NOLC1, PAGR1, NUCLEOLIN, TALDO1, SIK2, DNTTIP2, BBX, TARDBP, FADD, TUBB6, PKMYT1, KIF2C, NDFIP2, PKN2, BCORL1, GTF3C2, KRT18, LLGL2, EEF2, TRPM7, CYBA,
SPN, SRF, CHAT, PROM1, WNK1, PAWR, EIF4A3, CEACAM1, ATF1, ILK, KRT35, H1-2, SLCO4A1, TG, TFPT, ERCC6L, CST4, ADRA2A, AURKA, GRIK2, NKX3-1, TTK, THOC5, LUC7L2, GRK1,
PPP1R14B, HNF4A, AFF4, NCAPH, FOXO3, KIF13B, EHD2, MDC1, GYS2, BAIAP2, SMARCC2, NAP1L1, FANCD2, MIGA2, SIPA1L3, CEP170, NUP153, NCOR2, CKAP2L, AGAP2, BCL9L, BRD8, NES, CRYAB, CDC16,
STK3, CAMK2D, SAMSN1, RPL5, TNP1, POLR1G, CDC23, NME1, RHOA, STX1B, DNMT3B, MAGEB2, BIN1, SH3GL1, KCNK3, KRT17, STIM1, SHTN1, PRPH, PPP1R12A, PPP1R16B, MYL12B, PLXNB1, RPL10, TNIK,
RBCK1, TJP2, DRD1, HOXA9, GCC2, OSBPL8, MLLT1, OCLN, SCN2A, FER, SNX17, FRMD8, SON, KNG1, BCOR, RIPK1, SPTBN1, MINK1, L3MBTL3, RAF1, NF1, DDX18, SLC22A1, BLZF1, TCEA1,
NFATC3, HOOK2, TAOK2, SLC1A2, VIM, CLNS1A, TGM2, ARL6IP4, MDN1, ZC3HAV1, MED13L, GJB1, PHF2, HNRNPUL2, CKAP2, NCF1C, CDV3, CHRNA4, TOPORS, ITPR3, AQP4, AMOT, CDC42EP4, RIMS1, COIL,
OXSR1, PKP1, U2AF2, KLF5, KCNQ3, FYB1, SRSF5, FXR1, KTN1, EDC4, SNX18, PIK3CG, RGS18, DDX19B, NSD2, PLEK, CDK12, PTPN22, SLC8A1, SLC39A8, SNAP23, DUOX1, DHX15, PLIN3, SEC62,
CAMSAP1, RASGRP3, CRYBG1, PLEKHA5, CAMK4, FLT1, TAGLN, ZNF704, DACH1, TRIP11, FXYD7, HSP90AB1, PRKD1, CREBBP, GNAQ, CFDP1, COPS8, STK17B, ZC3H3, POLR1F, NAV3, VAMP4, MAD2L1, IKZF1, HNRNPUL1,
HABP4, CRYBA4, PAK4, ANLN, PDCD4, GIT2, CD5, RSRC2, IRX6, HDAC2, CCKAR, TUSC3, RAB11FIP1, PLEKHA2, DNM1L, PLK1, FOXP4, RPS20, STXBP3, CDC25C, MAPK8IP3, ATP6AP1, PRKAG2, KCNMB4, CTNNBL1,
CCAR2, TBC1D4, PARVA, PRPF38B, HTATSF1, KSR1, SALL2, F11R, DOP1B, AHR, MLLT3, SRSF9, SLC25A42, TFRC, LARP4B, LTA4H, TBX3, NAB2, EWSR1, CSK, CARD11, PIGB, LTB4R, ETV6, PPARA,
MIA3, BMI1, CMKLR1, PDLIM1, PIP5K1B, TWF2, PTGIR, UVRAG, R3HDM1, PRKAA2, GEMIN5, ELMO1, CWF19L2, PRICKLE3, KRT5, EEF1B2, SNRNP70, SLC6A6, TRA2A, CCND1, VAC14, MPLKIP, TNFRSF1B, SRFBP1, GSTP1,
PIP4K2A, RBM3, TUBB3, STXBP4, PPP2R1A, DAPP1, BRCA1, SYDE1, PALS1, SLC75A1, CABP4, PDE4C, GRK5, ENDOD1, DACT3, RAPGEF4, GTF2H5, KALRN, GNA12, NUCKS1, CRKL, MCAM, BMP2K, RHBDL3, PTH1R,
GRM1, HSPA8, S1PR1, GLI2, VAMP3, CA9, PGK1, RANBP2, PARK7, APOBEC1, SEPTIN7, VPS13C, STRADB, ATP6V0A4, PPP1R14A, BCKDHA, JPH1, KCNB1, RHOBTB1, SLC2A2, SPRY2, AHNAK, LZTS2, RPLP2, DDX43,
MAVS, JUNB, LRTM1, CLCNKA, PDE4D, ADCY2, TRPV3, PRKCH, NDRG2, YAF2, LIMK1, SPTLC1, ATAD5, DDX28, DCK, KCNJ13, GPM6A, BLVRA, POLK, FGF2, MEP1B, UTP20, SPAG5, DNAJC13, DNAI1,
PXN, CLIP2, TATDN1, PTPN12, CORO1B, KYAT3, DIP2B, PFKFB2, REV3L, SOCS6, PER1, STK4, GJA8, CDK5R1, MAPK9, PA2G4, ADCY1, PDS5A, RPL23A, ADGRA3, BASP1, BTK, MORF4L2, VPS13D, CD3G,
MED31, RPS19, NCAPH2, PACS1, MYH9, VAV2, TANK, MC4R, NFE2L2, CIAPIN1, EP300, PIK3R2, SLC24A3, FUBP3, RAPGEF2, L1CAM, CLDN4, RGS5, MAP3K4, CPSF6, BCL2L12, CRHR1, PHEX, SVIL, GLUL,
FZR1, STK39, HNRNPC, MYO5B, XAB2, MSN, FHOD1, ANXA1, ZRANB2, DUSP1, PIK3C2A, NEK6, PSEN1, PCYT1A, TROAP, PKP2, FPR2, PITPNB, NEO1, PYGL, MATN2, CD44, P2RX3, FBXO41, ATP2C2,
EBNA1BP2, IQSEC1, ALDOC, CRYBB2, PLCD3, COTL1, MYL9, FMNL2, KCNC4, MYOD1, KCNN4, BRAF, ITGB2, MPZ, GUCY2C, DES, EGR1, MBP, PDE4A, LEO1, SHROOM2, MACO1, NPM1, ESPL1, PTPN1,
ACTG1, RASA3, TBX5, SUDS3, ACIN1, NAA30, KRT14, LUC7L3, DARS1, KPNA2, NDUFS4, TLR5, SPIN1, ZNF276, RSF1, FANCC, PPP1R11, EHMT2, PIK3R1, ADAMTS12, EIF4ENIF1, JPH3, PRKDC, STK38L, EPHB1,
TBCB, H1-10, BAIAP2L1, RNF40, LYST, HMGN5, TIMELESS, CRTC3, GSTA4, SYBU-AS1, PKP3, NEFM, DYNC1H1, CTPS1, ANKRD11, BCR, RDH8, SPARCL1, TOP1, NOP2, PLD2, GRM5, PDE4B, VCL, RIF1,
AQP2, CCNB2, ARHGEF7, SKP2, TSC1, KCNN2, USP16, DGKD, INTS4, ZCCHC8, OBI1, CDH10, PPP3CA, PML, YTHDC1, ARK2N, EPHA2, MED12, TANGO6, ETHE1, MAPK3, THSD7B, EEF1A1, NMNAT1, HERC1,
PPP1R9B, YES1, PRKCQ, KRT10, DPP4, DDX46, GAB2, DDX24, RND3, UGT1A7, GRIN2C, DRD2, POU3F2, STX7, UBTF, MAP3K20, POLE, GJC3, DERA, SYNGAP1, KRT6C, MCM2, SF1, XRCC4, SH3RF1,
TRIM24, PLD1, IRS2, CLDN7, RBMX, PSMA6, SLC2A10, FRY, CASKIN2, GNA15, SCAF1, ITGB3, NCOR1, SLC12A7, MAP3K2, KIT, ADAR, A1CF, SNRNP200, VASP, KHDC4, SPAG1, BAG3, CNKSR2, CDK13,
PGM2L1, DTD1, EIF2S1, MYH10, HSP90AA1, SLC2A4, NDRG1, GRIN2A, EGFR, CABLES2, CRYBA1, ZC3H14, ARF1, ATP8A1, DDX5, CTTN, TRA2B, NHERF1, PYGB, NUMBL, NCAPD2, GBA1, PURA, MAP3K11, PWP1,
DNAJC5, RPTOR, TBC1D10A, UBE2J1, ACTN4, CTPS2, TPR, CDCA8, CHUK, PSG4, PRKCD, PAK2, ADGRE3, CNPY3, UCP1, PLCB1, SYTL1, SRSF10, IQGAP2, KNOP1, PDK1, OTUD7A, SREK1, EGLN2, FRMD7,
CTNND1, TRIP12, AC011498.3, PIK3CB, TUBA1C, PRKCI, RALA, TNFAIP3, SEC22A, CSNK2A1, PDX1, PER2, CLK3, IQCB1, NTSR1, SPG11, OCIAD1, VEPH1, AMPH, ABL2, STAG1, CSPG4, OPRK1, CUL5, CREB1,
KLC4, UNC45B, GABARAPL2, DGKI, EDNRA, IBTK, SRSF3, HSPA1B, UBAP2, LAT2, KRT36, NEXN, TACC2, AKT3, MDFIC, SRC, FRS2, GYS1, SLC18A3, SPAG9, FRK, HRH1, DAB2, MAP1S, ARHGAP11A,
APC, HPS3, MYO1D, RRP8, SOX9, SQSTM1, SLC24A2, MYPN, DHX9, LPIN1, STK16, RAD51, ACAP2, PDLIM7, TBL1XR1, JPT2, TPM1, SLC38A10, EDC3, CDK5RAP2, MAPK15, KDM4A, KCNJ5, PRR5, RP1,
ANAPC1, ACAP1, CASR, AQP1, TGFBR1, RTTN, PPP1R2, EEF1AKMT2, RPA2, PRPF31, MELK, MAPK1, RAB3A, SMC5, RPL18A, DBF4, MOB1B, ZNF148, YWHAZ, FKBP3, NUP133, LMNB2, BECN1, DDX42, RRAS2,
KANK2, VDR, SYK, PPM1H, PPP1R7, CCR7, ENO1, CFTR, ATXN7L2, KCNJ12, H4C16, CENPC, PHKG2, TICAM2, PIN1, CACNA1H, AR, PDCD10, ADD3, RAB4A, LSP1, SLC23A2, P2RY2, OR4K13, SAFB2,
PNISR, GLP1R, ARHGAP21, KCNC3, PDLIM5, POLH, ARFGAP3, SIM1, FLG2, AKAP4, NOS3, GFAP, GNG12, MCM4, CHRM2, DNAH5, NFKBIE, KLC2, PARD6B, IKBKG, PTPN14, LNPEP, CFLAR, DSC3, PNPO,
ZFP91, FTSJ3, CDCA5, TPD52L1, SPIRE1, GRIPAP1, HES1, CAPRIN2, ZCCHC4, LARP6, CYP1A1, RBM25, AP2M1, SARDH, SGO2, RAB4B, GATA4, UBR5, FLG, PDHA1, DIDO1, STXBP5, RHPN2, CXCR2, RPS6,
PRKAB1, TSSK4, TMPO, TOP3A, RPS6KA4, CHCHD3, PDGFRA, HRAS, CCNY, KRT8, RRAGD, MLPH, MOS, NHS, H1-1, NOP56, IRF2BP2, FOS, SMG6, KCNQ1, NUMB, GJA1, STX4, NSMCE4A, ABCF2,
KCNJ1, GTSE1, TNFRSF1A, NUDT13, SRBD1, SRSF4, CLASP1, NTHL1, GRIA2, PRKD2, MTOR, CPSF7, OSBP, PRKN, PRC1, ADGRB3, NF2, NUP160, KCNA4, HNRNPM, ANKLE2, DSN1, MARCKSL1, MED24, CTNNB1,
RNF139, RPS27, CHERP, ATF2, EPB41L1, NOS1, CIITA, H1-6, FANCI, CYP3A5, ASPM, ZNF281, DNM2, SNAP25, PNN, SPDL1, PPP1R13L, ARHGEF16, ANAPC5, SLC43A2, UBLCP1, TLE3, NRBP1, ZNF224, AQP9,
SLC2A1, EPB41L2, RBBP6, PRKG2, HASPIN, CDK5, ICA1, MIS18BP1, AURKB, TENM1, RAB2B, SLC9A1, REM2, PCYT1B, SLC4A7, GFI1, BX276089.2, PRPF38A, DYNC2I1, SRSF7, NACC1, NADK, TAB2, TJP3, ATP11C,
MYO1F, DDX20, SRRM1, RALGPS2, EVA1C, TRPC6, STT3B, LEMD2, TPD52, COX5B, SSTR3, MAP3K1, MAP4, ABLIM1, CIRBP, ZCCHC17, DPYSL2, TFAP4, TERF2IP, PSMC2, CAVIN3, MAP1B, PDE7B, CHSY3, LRRFIP1,
LMNB1, WEE1, LRRC7, ABCB1, RSL1D1, MYC, CLASRP, CAV1, NDC80, USP34, PSMA5, ESCO1, UFD1, NIPBL, RPS27L, GTF2F1, ZFP36, NAMPT, SH3GL2, CNN1, CEBPB, HSPA9, PI3, ANXA2, CACNA1E,
FSIP2, NCAPD3, EPHA3, STAM2, CDC7, SLCO1C1, EHBP1, PAPOLA, EPHA4, KCNIP3, DNPH1, DGKG, XK, RBM15, RRAGC, ERN1, IL9R, IWS1, MAP3K8, AC012652.1, RRAD, BEGAIN, RB1CC1, RBM17, NKTR,
RHOQ, PRKCA, RGS12, CDC40, NUP214, KAT6B, MYH15, LARP7, SERPINA1, BCL2, GRIP2, SRSF1, KHDRBS1, GAPDH, CIP2A, VCP, TLR4, GRK2, GHRL, NEFL, NAALADL2, AMPD2, REEP1, PTEN, SETMAR,
WDFY3, FANCM, RASGRF2, KCND2, S100A5, TBC1D1, QARS, SAV1, FBXL20, KCTD12, YWHAQ, VANGL1, DLGAP3, MIP, SSRP1, PLXNA3, KIAA0319, DSP, NEK9, AATF, SH2D1A, NFATC2, PRKAR2A, SF3B1, NOL8,
TNFRSF11A, ITGAM, SLTM, OPRM1, CCNL1, PTGS2, EIF3A, SPAST, NLRP12, GOLGA4, TERT, SRPRA, CHMP7, SAP30L, TRIM56, CDH1, RBM27, HIVEP2, PDPK1, AC068353.1, SORBS1, ADCY6, SCAF11, APOB, TP53,
MACROH2A1, PRKCE, UBE4B, DLGAP1, BID, PYGM, EIF2AK2, PPL, SAFB, MAT1A, RGL3, CDCP1, PHF6, DAGLA, SIPA1L1, GRIN2B, SEC61B, KMT2C, ARMC10, AP003355.2, ADGRB2, SRSF2, NUSAP1, TUBB4B, NUFIP2,
TRPV6, STK38, TP73, ITGAL, NGDN, LLGL1, STX1A, PDLIM4, KRT16, CLDN8, SRSF11, ZNF8, DYNLT1, AJUBA, PSMA3, TRPC3, ARL11, CFAP206, TRPV1, SORBS3, CACNG2, BFAR, ZC3HC1, YWHAB, DHCR24,
MTA1, DOCK1, PCGF1, H1-0, ATRX, CAMK2B, TOP2A, YWHAH, KCTD10, RCC2, CSNK1D, SSTR2, OXR1, PRICKLE1, IRS1, PDE3A, EIF2AK1, ADRB2, PIGR, PLCB3

Kinase: PKCzeta (protein kinase C zeta)
